Organism: Homo sapiens
Source: Enrichr library GO Biological Process 2026
Set type: genes annotated to a Gene Ontology biological process
Resource: http://www.geneontology.org/

Genes (23):
- DISP3 (dispatched RND transporter family member 3)
- TOX (thymocyte selection associated high mobility group box)
- PTPRZ1 (protein tyrosine phosphatase receptor type Z1)
- SBNO1 (strawberry notch homolog 1)
- SHCBP1 (SHC binding and spindle associated 1)
- SLC16A2 (solute carrier family 16 member 2)
- ID2 (inhibitor of DNA binding 2)
- SIX3 (SIX homeobox 3)
- TAFA1 (TAFA chemokine like family member 1)
- RASSF10 (Ras association domain family member 10)
- INSM1 (INSM transcriptional repressor 1)
- TRIM71 (tripartite motif containing 71)
- NES (nestin)
- KDM2B (lysine demethylase 2B)
- GATA2 (GATA binding protein 2)
- NAP1L1 (nucleosome assembly protein 1 like 1)
- DLL4 (delta like canonical Notch ligand 4)
- APPL2 (adaptor protein, phosphotyrosine interacting with PH domain and leucine zipper 2)
- MDK (midkine)
- FZD9 (frizzled class receptor 9)
- LRRK2 (leucine rich repeat kinase 2)
- KDM1A (lysine demethylase 1A)
- PROX1 (prospero homeobox 1)

Set: Regulation of Neural Precursor Cell Proliferation (GO:2000177)
